Organism: Homo sapiens
Source: Harmonizome dataset GO Biological Process Annotations 2023
Set type: biological process
Association: gene-biological process associations from curated gene annotations
Measurement: association by literature curation

Genes (13):
ATF2, ATF4, EIF2AK4, GCN1, IMPACT, LARS1, MTOR, RNF167, RRAGB, RRAGD, SESN1, SESN2, SESN3

Gene list: cellular response to leucine starvation
Link: http://amigo.geneontology.org/amigo/term/GO_1990253
